# SCYL3

Organism: Homo sapiens
Source: miEAA, miRTarBase mature

microRNAs (46):
- hsa-miR-1-5p
- hsa-miR-1197
- hsa-miR-122b-5p
- hsa-miR-1292-5p
- hsa-miR-1294
- hsa-miR-1301-3p
- hsa-miR-130b-5p
- hsa-miR-135a-5p
- hsa-miR-135b-5p
- hsa-miR-142-3p
- hsa-miR-149-5p
- hsa-miR-202-5p
- hsa-miR-2681-5p
- hsa-miR-3119
- hsa-miR-3613-3p
- hsa-miR-3622b-5p
- hsa-miR-3685
- hsa-miR-371a-5p
- hsa-miR-371b-5p
- hsa-miR-372-5p
- hsa-miR-373-5p
- hsa-miR-384
- hsa-miR-4316
- hsa-miR-4471
- hsa-miR-450a-1-3p
- hsa-miR-4703-3p
- hsa-miR-4753-3p
- hsa-miR-4796-5p
- hsa-miR-5009-3p
- hsa-miR-500a-5p
- hsa-miR-501-5p
- hsa-miR-5047
- hsa-miR-548at-5p
- hsa-miR-561-3p
- hsa-miR-5689
- hsa-miR-586
- hsa-miR-616-5p
- hsa-miR-648
- hsa-miR-6500-3p
- hsa-miR-6516-5p
- hsa-miR-654-3p
- hsa-miR-6809-3p
- hsa-miR-7156-3p
- hsa-miR-8059
- hsa-miR-8080
- hsa-miR-890
